# resistance to chemicals: increased (4-chlorophenol)

Organism: Saccharomyces cerevisiae S288C
Source: Saccharomyces Genome Database phenotype annotations

Genes whose perturbation gives this phenotype (39):
- APC5 (anaphase promoting complex subunit 5): null, heterozygous diploid, competitive growth, increased resistance to the IC50 concentration of 4-chlorophenol relative to wt PMID:36087727
- ARH1 (NADPH-adrenodoxin reductase): null, heterozygous diploid, competitive growth, increased resistance to the IC20 concentration of 4-chlorophenol relative to wt PMID:36087727
- ARP7 (Arp7p): null, heterozygous diploid, competitive growth, increased resistance to the IC50 concentration of 4-chlorophenol relative to wt PMID:36087727
- AUR1 (inositol phosphorylceramide synthase): null, heterozygous diploid, competitive growth, increased resistance to the IC50 concentration of 4-chlorophenol relative to wt PMID:36087727
- BCP1 (protein-transporting protein BCP1): null, heterozygous diploid, competitive growth, increased resistance to the IC50 concentration of 4-chlorophenol relative to wt PMID:36087727
- CBK1 (serine/threonine protein kinase CBK1): null, heterozygous diploid, competitive growth, increased resistance to the IC20 concentration of 4-chlorophenol relative to wt PMID:36087727
- CDC25 (Ras family guanine nucleotide exchange factor CDC25): null, heterozygous diploid, competitive growth, increased resistance to the IC50 concentration of 4-chlorophenol relative to wt PMID:36087727
- CDC28 (cyclin-dependent serine/threonine-protein kinase CDC28): null, heterozygous diploid, competitive growth, increased resistance to the IC50 concentration of 4-chlorophenol relative to wt PMID:36087727
- CDC34 (SCF E2 ubiquitin-protein ligase catalytic subunit CDC34): null, heterozygous diploid, competitive growth, increased resistance to the IC50 concentration of 4-chlorophenol relative to wt PMID:36087727
- CDC5 (polo kinase CDC5): null, heterozygous diploid, competitive growth, increased resistance to the IC50 concentration of 4-chlorophenol relative to wt PMID:36087727
- DED81 (asparagine--tRNA ligase DED81): null, heterozygous diploid, competitive growth, increased resistance to the IC50 concentration of 4-chlorophenol relative to wt PMID:36087727
- ERG10 (acetyl-CoA C-acetyltransferase): null, heterozygous diploid, competitive growth, increased resistance to the IC50 concentration of 4-chlorophenol relative to wt PMID:36087727
- FAF1 (Faf1p): null, heterozygous diploid, competitive growth, increased resistance to the IC50 concentration of 4-chlorophenol relative to wt PMID:36087727
- GNA1 (glucosamine 6-phosphate N-acetyltransferase): null, heterozygous diploid, competitive growth, increased resistance to the IC50 concentration of 4-chlorophenol relative to wt PMID:36087727
- HRR25 (serine/threonine protein kinase HRR25): null, heterozygous diploid, competitive growth, increased resistance to the IC50 concentration of 4-chlorophenol relative to wt PMID:36087727
- HYP2 (translation elongation factor eIF-5A): null, heterozygous diploid, competitive growth, increased resistance to the IC50 concentration of 4-chlorophenol relative to wt PMID:36087727
- IPI1 (Ipi1p): null, heterozygous diploid, competitive growth, increased resistance to the IC20 concentration of 4-chlorophenol relative to wt PMID:36087727
- KRE5 (Kre5p): null, heterozygous diploid, competitive growth, increased resistance to the IC50 concentration of 4-chlorophenol relative to wt PMID:36087727
- MCM2 (MCM DNA helicase complex subunit MCM2): null, heterozygous diploid, competitive growth, increased resistance to the IC50 concentration of 4-chlorophenol relative to wt PMID:36087727
- MGE1 (mitochondrial nucleotide exchange factor MGE1): null, heterozygous diploid, competitive growth, increased resistance to the IC20 concentration of 4-chlorophenol relative to wt PMID:36087727
- MOB2 (Mob2p): null, heterozygous diploid, competitive growth, increased resistance to the IC50 concentration of 4-chlorophenol relative to wt PMID:36087727
- NCB2 (negative cofactor 2 transcription regulator complex subunit NCB2): null, heterozygous diploid, competitive growth, increased resistance to the IC50 concentration of 4-chlorophenol relative to wt PMID:36087727
- NOC2 (mRNA-binding ribosome synthesis protein NOC2): null, heterozygous diploid, competitive growth, increased resistance to the IC50 concentration of 4-chlorophenol relative to wt PMID:36087727
- PIS1 (CDP-diacylglycerol--inositol 3-phosphatidyltransferase): null, heterozygous diploid, competitive growth, increased resistance to the IC50 concentration of 4-chlorophenol relative to wt PMID:36087727
- POL3 (DNA-directed DNA polymerase delta POL3): null, heterozygous diploid, competitive growth, increased resistance to the IC50 concentration of 4-chlorophenol relative to wt PMID:36087727
- RPA135 (DNA-directed RNA polymerase I core subunit RPA135): null, heterozygous diploid, competitive growth, increased resistance to the IC50 concentration of 4-chlorophenol relative to wt PMID:36087727
- RRP14 (ribosome biosynthesis protein RRP14): null, heterozygous diploid, competitive growth, increased resistance to the IC10 concentration of 4-chlorophenol relative to wt PMID:36087727
- RSC58 (Rsc58p): null, heterozygous diploid, competitive growth, increased resistance to the IC50 concentration of 4-chlorophenol relative to wt PMID:36087727
- SAD1 (mRNA splicing protein SAD1): null, heterozygous diploid, competitive growth, increased resistance to the IC10 concentration of 4-chlorophenol relative to wt PMID:36087727
- SEC24 (COPII subunit SEC24): null, heterozygous diploid, competitive growth, increased resistance to the IC50 concentration of 4-chlorophenol relative to wt PMID:36087727
- SEC7 (Arf family guanine nucleotide exchange factor SEC7): null, heterozygous diploid, competitive growth, increased resistance to the IC50 concentration of 4-chlorophenol relative to wt PMID:36087727
- SPC29 (Spc29p): null, heterozygous diploid, competitive growth, increased resistance to the IC50 concentration of 4-chlorophenol relative to wt PMID:36087727
- SUI3 (translation initiation factor eIF2 subunit beta): null, heterozygous diploid, competitive growth, increased resistance to the IC50 concentration of 4-chlorophenol relative to wt PMID:36087727
- TAF9 (chromatin modification protein): null, heterozygous diploid, competitive growth, increased resistance to the IC50 concentration of 4-chlorophenol relative to wt PMID:36087727
- TUB1 (alpha-tubulin TUB1): null, heterozygous diploid, competitive growth, increased resistance to the IC50 concentration of 4-chlorophenol relative to wt PMID:36087727
- UTR5 (Utr5p): null, heterozygous diploid, competitive growth, increased resistance to the IC50 concentration of 4-chlorophenol relative to wt PMID:36087727
- YDL196W: null, heterozygous diploid, competitive growth, increased resistance to the IC50 concentration of 4-chlorophenol relative to wt PMID:36087727
- YGL069C: null, heterozygous diploid, competitive growth, increased resistance to the IC20 concentration of 4-chlorophenol relative to wt PMID:36087727
- YPP1 (Ypp1p): null, heterozygous diploid, competitive growth, increased resistance to the IC50 concentration of 4-chlorophenol relative to wt PMID:36087727

Parent terms: is a resistance to chemicals: increased
